GO term: cilium
Species: Caenorhabditis elegans
Database: Gene Ontology annotations
Description: A specialized eukaryotic organelle that consists of a filiform extrusion of the cell surface and of some cytoplasmic parts. Each cilium is largely bounded by an extrusion of the cytoplasmic (plasma) membrane, and contains a regular longitudinal array of microtubules, anchored to a basal body.
Identifier: GO:0005929
Synonyms: eukaryotic flagellum; microtubule-based flagellum
Parent terms: is a membrane-bounded organelle; is a plasma membrane bounded cell projection
Child terms with annotated genes: motile cilium (10); BBSome (9); ciliary transition zone (29); ciliary basal body (45); ciliary membrane (129); ciliary plasm (41); ciliary transition fiber (1); ciliary tip (1); ciliary inversin compartment (2); ciliary base (20); non-motile cilium (106)
Aspect: cellular component
Evidence codes: IBA biological aspect of ancestor; IDA direct assay; IEA electronic annotation; ISS sequence or structural similarity; NAS non-traceable author statement

Genes annotated directly (49):
- che-11 (WD_REPEATS_REGION domain-containing protein): located in, NAS PMID:28479320; IEA
- dyf-13 (Intraflagellar transport protein 56 homolog): located in, NAS PMID:28479320; IEA
- osm-12 (BBSome complex member bbs-7): located in, NAS PMID:22922713; IEA
- str-163 (Serpentine receptor class r-10): located in, IDA PMID:27623382
- fbxl-1 (F-box/LRR-repeat protein fbxl-1): located in, IDA; IEA
- rpi-2 (Protein XRP2): is active in, IBA | located in, IDA PMID:27623382; IEA
- dbt-1 (Lipoamide acyltransferase component of branched-chain alpha-keto acid dehydrogenase complex, mitochondrial): located in, IDA PMID:26683372; IEA
- ift-43 (Intraflagellar transport protein 43 homolog): located in, NAS PMID:28479320; IEA
- ift-139 (Tetratricopeptide repeat protein 21 homolog): located in, NAS PMID:28479320; IEA
- che-12 (Crescerin-like protein che-12): is active in, IBA | located in, IDA PMID:26378256; IEA
- arl-13 (ADP-ribosylation factor-like protein 13B): located in, IDA PMID:27623382; IDA PMID:27930654
- ifta-2 (Intraflagellar transport associated protein 2): located in, NAS PMID:28479320
- stam-1 (Signal transducing adapter molecule 1): located in, IDA PMID:17581863; IEA
- osm-1 (Intraflagellar transport protein osm-1): located in, NAS PMID:28479320; ISS; IEA
- xbx-1 (Cytoplasmic dynein 2 light intermediate chain 1): located in, IDA PMID:27623382
- che-13 (Intraflagellar transport protein che-13): is active in, IBA | located in, NAS PMID:28479320
- pkd-2 (Polycystin-2): located in, IDA PMID:11553327; IDA PMID:16943275; IDA PMID:27930654; IEA
- bbs-9 (Protein pthb1 homolog): located in, NAS PMID:22922713
- dyf-2 (WD repeat-containing protein dyf-2): is active in, IBA | located in, NAS PMID:28479320; IEA
- srh-234 (Serpentine Receptor, class H): located in, IDA PMID:27623382
- kin-3 (Casein kinase II subunit alpha): located in, IDA PMID:16481400; IEA
- lov-1 (Location of vulva defective 1): located in, IDA PMID:15563610; IEA
- cfap-20 (Cilia- and flagella-associated protein 20): located in, ISS
- ift-20 (Intraflagellar transport protein 20 homolog): located in, NAS PMID:28479320; IEA
- atp-2 (ATP synthase subunit beta, mitochondrial): located in, IDA PMID:15563610; IEA
- bbs-8 (Tetratricopeptide repeat protein 8): located in, NAS PMID:22922713; IEA
- dyf-11 (TRAF3-interacting protein 1): located in, NAS PMID:28479320
- osm-5 (Intraflagellar transport protein 88 homolog): located in, NAS PMID:28479320
- srg-47 (Serpentine receptor class gamma-47): located in, IDA PMID:27623382
- ift-74 (Intraflagellar transport protein 74 homolog): is active in, IBA | located in, NAS PMID:28479320
- sra-6 (Serpentine receptor class alpha-6): located in, IDA PMID:26434723
- dyf-3 (Clusterin-associated protein 1 homolog): is active in, IBA | located in, NAS PMID:28479320; IEA
- gcy-12 (Receptor-type guanylate cyclase gcy-12): located in, IDA PMID:26434723; IEA
- gpa-4 (Guanine nucleotide-binding protein alpha-4 subunit): located in, IDA PMID:27623382
- bbs-2 (BBSome complex member bbs-2): located in, NAS PMID:22922713; IEA
- gcy-5 (Receptor-type guanylate cyclase gcy-5): located in, IDA PMID:26434723
- daf-10 (Intraflagellar transport protein 122 homolog): located in, NAS PMID:28479320; IEA
- ift-81 (Intraflagellar transport protein 81 homolog): located in, NAS PMID:28479320; IEA
- dyf-6 (Intraflagellar transport protein 46 homolog): located in, NAS PMID:28479320; IEA
- bbs-4 (BBSome complex member bbs-4): located in, NAS PMID:22922713
- kin-10 (Casein kinase II subunit beta): located in, IDA PMID:16481400; IEA
- osm-6 (Intraflagellar transport protein 52 C-terminal domain-containing protein): is active in, IBA | located in, IDA PMID:27930654; NAS PMID:28479320
- dyf-1 (Tetratricopeptide repeat protein 30 homolog): located in, IDA PMID:16049494; NAS PMID:28479320; IEA
- srb-6 (Serpentine receptor class beta-6): located in, IDA PMID:26434723
- bbs-1 (BBSome complex member BBS1): located in, NAS PMID:22922713; IEA
- bbs-5 (BBSome complex member bbs-5): located in, NAS PMID:22922713
- ifta-1 (Anaphase-promoting complex subunit 4-like WD40 domain-containing protein): located in, NAS PMID:28479320
- gcy-7 (Guanylate cyclase;Receptor-type guanylate cyclase gcy-7): located in, IDA PMID:26434723
- str-1 (Seven TM Receptor): located in, IDA PMID:27623382

Genes annotated directly: located in, IEA (41):
maph-9, cdkl-1, hyls-1, daf-37, pef-1, Y110A7A.9, pmk-3, mapk-15, gcy-8, tax-6, cfap-36, klp-11, yap-1, mks-1, ajm-1, ccdc-149, dlk-1, flcn-1, jbts-14, gcy-14, odr-1, odr-3, rpi-1, uev-3, gcy-23,
che-3, ttll-11, mksr-1, gcy-9, ccpp-1, klp-20, srx-43, mksr-2, daf-11, tax-4, famh-161, R02E12.4, gcy-18, mks-5, aex-2, daf-25

Genes annotated directly: is active in, IBA | located in, IEA (4):
dyf-5 osm-3 tmem-138 tub-1

Genes annotated directly: is active in, IBA (12):
- cepr-104.2 (Centrosomal protein CEP104 N-terminal domain-containing protein;DUF2040 domain-containing protein)
- cil-7 (CILiary localization)
- elmd-1 (ELMO domain-containing protein;ELMO domain-containing protein C56G7.3)
- F52B5.2 (Protein kinase domain-containing protein)
- mlt-3 (SAM domain-containing protein)
- mlt-4 (ANK_REP_REGION domain-containing protein)
- nphp-2 (ANK_REP_REGION domain-containing protein)
- prmn-1 (PRoMiNin (5-transmembrane domain glycoprotein) homolog)
- T06D8.2 (UVR domain-containing protein)
- T28D6.4 (Nephrocystin 3-like N-terminal domain-containing protein)
- txdc-15 (Thioredoxin domain-containing protein)
- unc-119 (Protein unc-119)

Complexes and other annotated entities (4):
- BBSome complex: located in, NAS PMID:22922713
- Intraflagellar transport complex A: located in, NAS PMID:28479320
- Intraflagellar transport complex B: located in, NAS PMID:28479320
- Kinesin II motor complex: located in, IEA

Further genes annotated to more specific terms (221):
age-1, aqp-6, arl-6, asb-1, asg-2, ccep-290, ccep-97, ccpp-6, che-10, clhm-1, cng-3, cwp-5, daf-2, dcar-1, dct-14, dhc-3, dnj-13, dyf-17, dyf-19, dyla-1, dylt-2, ebp-2, efhc-1, F09G8.5, F10A3.12,
F26F2.7, F59G1.4, gasr-8, gpa-1, gpa-13, gpa-15, gpa-2, gpa-3, grdn-1, H03A11.2, inpp-5K, K04F10.2, K05D4.9, K07C11.10, K09E2.2, kap-1, klp-6, mks-2, mks-3, mks-6, nphp-1, nphp-4, nsy-4, ocr-2, odr-10,
pitp-1, rab-28, rilp-1, srab-16, srbc-48, srbc-49, srbc-50, srbc-51, srbc-54, srbc-55, srbc-56, srbc-57, srbc-58, srbc-59, srbc-60, srbc-61, srbc-62, srbc-63, srbc-64, srbc-65, srbc-66, srbc-67, srbc-68, srbc-70, srbc-71,
srbc-75, srbc-76, srbc-77, srbc-78, srbc-79, srbc-81, srbc-82, srbc-83, srbc-84, srd-23, srg-36, srsx-3, sru-38, srx-97, str-101, str-102, str-103, str-106, str-109, str-111, str-112, str-113, str-114, str-115, str-116,
str-119, str-120, str-121, str-123, str-124, str-125, str-129, str-130, str-131, str-134, str-135, str-136, str-138, str-139, str-140, str-141, str-143, str-144, str-145, str-146, str-148, str-149, str-150, str-151, str-153,
str-154, str-155, str-156, str-158, str-159, str-160, str-161, str-162, str-164, str-165, str-166, str-168, str-169, str-170, str-171, str-172, str-173, str-174, str-175, str-177, str-178, str-180, str-181, str-185, str-193,
str-196, str-198, str-199, str-2, str-200, str-204, str-205, str-206, str-208, str-209, str-211, str-214, str-220, str-221, str-222, str-225, str-226, str-227, str-228, str-240, str-246, str-252, str-253, str-254, str-255,
str-256, str-257, str-258, str-260, str-261, str-263, str-267, str-268, str-3, str-44, str-84, str-85, str-86, str-87, str-88, str-89, str-90, str-92, str-93, str-96, str-97, str-99, strt-10, sulp-2, T02G5.3,
T06C12.11, T08G11.3, tba-5, tbb-4, tctn-1, tmc-1, tmem-107, tmem-17, tmem-218, tmem-231, trpa-1, trx-1, ttll-4, ttll-5, ttll-9, Y19D10A.1, Y19D10A.17, Y19D10A.2, Y45G12C.10, Y45G12C.6, Y9C9A.5
